compound 25 [PMID: 31260299]
Homo sapiens, Probes & Drugs

Targets (6):
- FYN (FYN proto-oncogene, Src family tyrosine kinase): inhibitor; biochemical pActivity 6.78
- BTK (Bruton tyrosine kinase): inhibitor; biochemical pActivity 8.28; cellular pActivity 7.41
- SRC (SRC proto-oncogene, non-receptor tyrosine kinase): inhibitor; biochemical pActivity 6.04
- BLK (BLK proto-oncogene, Src family tyrosine kinase): inhibitor; biochemical pActivity 6.82
- ITK (IL2 inducible T cell kinase): inhibitor; biochemical pActivity 6.51
- TEC (tec protein tyrosine kinase): inhibitor; biochemical pActivity 6.64
